Organism: Schizosaccharomyces pombe
Source: Gene Ontology annotations
Aspect: molecular function
Evidence codes: ISO sequence orthology; ISS sequence or structural similarity

Genes annotated directly (3):
- tif51: enables, ISO
- rrf1: enables, ISS PMID:18782833
- tif512: enables, ISO

Further genes annotated to more specific terms (7):
dom34, erf1, hbs1, mrf1, pth3, pth4, sup35

GO term: translation termination factor activity
Functions in the termination of translation.
Identifier: GO:0008079
Parent terms: is a translation factor activity
Child terms with annotated genes: translation release factor activity (7)
